Gene list: Anaplasmosis GSE2600
Species: Homo sapiens
Database: Enrichr library Disease Signatures from GEO up 2014
Study: GSE2600
Set type: genes differentially expressed in disease samples or models against controls
Resource: http://www.ncbi.nlm.nih.gov/geo/

Genes (300):
ABCC3, ABR, ACAD10, ACAT2, ACSL3, ACTN1, ACTR3, ADAM1A, AGRN, AKR7A3, AMMECR1L, ANKH, ANKRD40, AP3S1, APLP2, APOM, ARHGAP35, ARL4A, ARPC2, ARRB1, ATP1B1, ATP2C2, ATP5MG, ATRX, BBS7,
BCOR, BEX2, BRD1, BRD2, BRD9, BTBD1, BZW1, C1orf52, CAMTA2, CAP1, CAPZB, CASP14, CCNA2, CCNT2, CCT3, CCT6A, CD82, CDK12, CHD1L, CHKA, CHRNA2, CIRBP, CLDN10, CNKSR1, CNN2,
COBL, COL7A1, COX4I1, CPNE1, CRYBG1, CSDE1, CSF1R, CSN3, CST5, CTU1, CYP2R1, CYTH4, DDX10, DIAPH2, DLX3, DNAJA1, DNAJC14, DNAJC5, DNAJC8, DUSP4, EEF1D, EI24, EIF1, EIF5B, ELAVL1,
EMILIN2, ENPP4, EPG5, ERBB4, ETF1, ETV1, EXOSC3, FASTKD1, FBN2, FBXO28, FER, FEZ1, FGD2, FHOD1, FICD, FMNL1, FOXK2, FOXN3, FTH1, FUNDC2, FURIN, FYRD1, FZD5, G3BP1, GAL3ST4,
GBE1, GNAZ, GNG2, GOLGA3, GSN, GTPBP8, GYS1, H3-3B, HARS1, HDGFL2, HECW1, HEPACAM, HERPUD1, HIF1AN, HMGB1, HNRNPA3, HNRNPH1, HNRNPK, IGHD, IL4R, ITM2C, KAT7, KLC1, KLHL25, KLRC3,
KPNB1, KXD1, KYAT1, LARP4B, LIG1, LIG3, LINC01588, LOC100287896, LOC100499221, LOC100506571, LOC100507291, LOC153577, LOC286254, LOC729224, LPCAT1, LRRK1, LSM14A, LTO1, LUC7L2, MACC1, MAGOHB, MAP1LC3A, MAP3K20-AS1, MAPK8IP1, MAPRE2,
MARCO, MARK2, MCM3AP, MED10, MED6, MIER2, MIR101-1, MKS1, MRFAP1, MRPL44, MSI2, MT1H, MTRR, MYCT1, MYL6, NAA35, NAA60, NAT14, NCAPH, NCBP3, NFKBIA, NLGN2, NPEPPS, NRDC, NSUN2,
NTAN1, NUFIP1, NUP210, NUP210L, NUP42, OPA1, OSBPL3, P2RY8, PABPN1, PAPSS1, PCDHGA1, PCYT1A, PDCD11, PDIA6, PES1, PGAP3, PLAA, PLAGL2, PMS2, POGLUT1, POLR1B, POLR2C, PPP2R5D, PRAM1, PRDX3,
PRICKLE1, PSMB5, PSMC3IP, PSMD6, PSMG3, PTPN9, QSER1, RAB11FIP3, RAB14, RAB28, RAC1, RACK1, RAD52, RAI1, RCC2, RILPL2, RNF26, RNF4, RNPEP, RPA2, RPL14, RPL27A, RPLP2, RRAGB, RTL8C,
SAMD14, SERAC1, SET, SETD9, SH2D4B, SH3KBP1, SH3PXD2A, SH3TC2, SIRAL2, SLC25A37, SLC28A3, SLC35E2A, SLC35E3, SLC39A13, SMARCA5, SMTN, SNX11, SPDYA, SSR4P1, SSX2IP, STAT5B, STK10, SUGT1, SV2B, TAF8,
TAS1R1, TBP, TCEA1, TCF20, TCF3, TIGD7, TLE3, TM2D3, TMCO6, TMEM41A, TMSB10, TNFAIP6, TNKS2, TP53BP2, TP73, TRAC, TRAF3, TRIM24, TRIM65, TRIOBP, TTC19, U2AF2, UBASH3B, UBE2F, UBLCP1,
UCHL1, UGP2, UNC5CL, UQCRB, USP13, USP14, UTP14A, VASH1, VDAC2, VEZF1, VPS26B, VRK1, WDHD1, WDPCP, WDR47, WRAP73, XK, YTHDF2, ZKSCAN4, ZNF134, ZNF248, ZNF26, ZNF274, ZNFX1, ZSWIM6
